# TPKI-26

Organism: Homo sapiens
Source: Probes & Drugs

Targets (5):
- COQ8A (coenzyme Q8A): inhibitor; biochemical pActivity 6.17
- MAP3K6 (mitogen-activated protein kinase kinase kinase 6): inhibitor; biochemical pActivity 5.72
- PLK1 (polo like kinase 1): inhibitor; biochemical pActivity 7.24
- PLK2 (polo like kinase 2): inhibitor
- PLK3 (polo like kinase 3): inhibitor
